Organism: Danio rerio
Source: FishEnrichr library GO Biological Process 2018
Set type: genes annotated to a Gene Ontology biological process

Genes (14):
- npas4l (neuronal PAS domain protein 4 like)
- rilpl1 (Rab interacting lysosomal protein-like 1)
- lclat1 (lysocardiolipin acyltransferase 1)
- rilpl2 (Rab interacting lysosomal protein-like 2)
- mib1 (MIB E3 ubiquitin protein ligase 1)
- slc2a1a (solute carrier family 2 member 1a)
- tll1 (tolloid-like 1)
- pou3f2b (POU class 3 homeobox 2b)
- ubiad1 (UbiA prenyltransferase domain containing 1)
- meis1b (Meis homeobox 1 b)
- lama4 (laminin subunit alpha 4)
- ascl1a (achaete-scute family bHLH transcription factor 1a)
- sox32 (SRY-box transcription factor 32)
- ilk (integrin linked kinase)

Gene list: epithelial cell development (GO:0002064)
